Organism: Homo sapiens
Source: Harmonizome dataset GDSC Cell Line Gene Expression Profiles
Set type: cell line
Association: gene-cell line associations by differential expression of gene across cell lines
Measurement: gene expression by microarray

High expression (245):
ACTN2 SAP18 H4C6 FABP7 PTGES3 IPO5 RBBP4 NKX6-1 TNFAIP6 ZC3H13 PCSK2 DDX46 SLC12A5 LPAR4 CS YRDC PNOC SLCO5A1 PSMB2 MYO10 DNTTIP2 WASF1 VWA5A MRPS15 CDC40
EWSR1 DR1 MRPL22 NASP GLMN ZMYM4 DCLRE1A UTP11 FZD1 USP1 ZDHHC17 AKR1D1 SNTG1 AKAP7 H4C1 GRP CTR9 PPIH TOE1 PUM1 HSPH1 ATP5F1B CNPY2 CACNB2 C6
ADGRG2 MYL6B ITM2A EIF3I SRSF4 SIRT1 SRP14 GABRB1 FOXJ3 RABGGTB FZD4 CYP26B1 CCT2 POLD3 TRA2B SLC25A3 DPH2 EBNA1BP2 JAK1 MSX1 CEP162 NELL2 ITGB3BP ZW10 PCDH11Y
LDB2 ADRA1D KDSR TGS1 DKK2 SAP30 TRMT13 TNN EIF1AY NUP107 CEACAM21 DLG2 ZBTB39 EVI5 SNRNP40 PCDH17 CYRIA ZIC3 AHSG MECR CCND1 AGO3 HTR1F CES1 PTBP2
NMI CTDSP2 POLR3F KANK2 GABRA4 CDH8 HOXD9 GINS1 GNL2 NDUFS5 EIF2B3 ERG ADRA1A ATP1A1 SPART MAN2A1 TREX2 POU3F3 SEMG1 CAMK1G SLCO2B1 HOXD11 CDK4 HDAC1 RET
KDM3A METTL1 NECAB3 NACA RPS8 DLGAP1 POU4F1 ASNSD1 HNRNPA2B1 YEATS4 SHOX PTH1R GIP ABHD6 RPA2 SORD FRZB METAP2 PSMA2 RNASEH2A RNF141 ZNF232 JAKMIP2 LHFPL6 MMACHC
SNRPB2 SLC14A2 CAPRIN1 AZI2 ALG6 YES1 SLC24A3 MICU2 CPB2 TIMELESS JCAD AASDHPPT UTP18 SALL2 GPR27 XPOT AGL USP33 RFXAP GYG2 PTPN13 OR10H2 CCDC59 RPF1 KDM4A
TSFM L1TD1 MRPL42 HOXD10 TSPAN13 USPL1 COMMD9 RRP1B CCDC90B CAND1 LRRC41 CEP290 DHX15 PCDH8 POU4F2 UQCRH PRIM1 YBX1 TRPM4 AFM TRAPPC3 PRKCB STARD13 POLA1 MARCKSL1
RCOR1 ABCD3 MED17 HEATR1 PPP4R3B KLRD1 HNRNPH1 MED23 GLG1 MSC KIF2C NR0B1 C1QBP TNC PSMA5 ANKMY2 NUP153 SSB CDC37 ST8SIA5 HCRTR1 GNAI3 CRYBA4 ARHGEF6 DNASE1L3
NABP2 NUDC SLC25A14 GAR1 CSRNP3 PRDM8 BPIFA1 APOH CNOT2 TLL1 TNKS EDNRA ZNRD2 CEBPB HSD11B1 MARS1 HOXD4 DAPK1 NUP88 PPP1R1A

Low expression (120):
TWF2 CINP BTN3A1 ZNF35 FLII PARP12 SREBF1 PLEKHM1 MVP HERC6 SLC17A5 VPS53 PPP4R4 SLC16A5 PCYT2 CCDC6 ST3GAL1 MGAT5 NEK9 NAV2 TAF1 PKNOX2 SKAP1 HBE1 SYNPO2
TRIM46 AKAP10 ETS2 MMP16 TRAK1 PAK3 NEFL MYH7B PCDHA10 KLF8 MRPL40 ENC1 PTPN18 TM7SF3 OSTF1 TMEM62 PCK2 GSK3B PTPRH CEP43 ANO10 NBL1 TEP1 PSMB9 TONSL
MST1 TTC12 B4GALT7 OAS2 TCP11L1 ARHGEF3 PIGL LPIN1 SNPH NLRX1 TNFRSF12A PRKCD DNASE1L1 ABCG2 ZNF586 SLIT1 KYNU MAPRE3 PREP G6PC2 MATK MSRB2 PRR5 FAIM GNPTAB
IL13RA1 SLC17A4 ADAM19 PPM1A ISG20 TMEM11 TM2D3 KCNN4 PFKP PRKCZ EXOG ADAM15 HCN4 TAGLN2 PARP6 MFNG TRIM14 AXIN1 IQSEC2 KCNS1 TRIM10 CASP4 ADCY1 DENND1A UIMC1
PRUNE2 FAABTP JAG2 PRLR STX3 DHRS4 FXYD5 TMSB10 ADM2 IFIH1 ERBB4 PTER KCTD15 ASB7 KIAA0087 LNPEP LSM14B OSBPL3 FAM120A TULP4

Gene set: NBsusSR
A immortal human cell line cell that has the characteristics: Isolated from a patient with hiper dopaminemia andnorepinephrinemia. (Cell Line Ontology, CLO_0050117)
